Organism: Homo sapiens
Source: Enrichr library PheWeb 2019
Set type: genes mapped to variants associated with a trait
Resource: http://pheweb.sph.umich.edu/

Genes (23):
AC009403.2, AJAP1, ATP10A, CDK17, DCHS2, EPS8L1, FMR1, FOXP2, GPD2, GRTP1, IZUMO3, JAG1, KCNIP4, KLHL25, KLHL29, LRATD2, MAF, OR2AG2, PDGFA, PTPRM, RAB12, RGS6, SORCS1

Set: Abnormal coagulation profile
